Porphyromonas gingivalis: curated Gene Ontology annotations
Source: UniProt-GOA
Evidence codes: EXP inferred from experiment; IDA direct assay; IMP mutant phenotype; ISS sequence or structural similarity

cell outer membrane (cellular component, GO:0009279)
- fimA (Major fimbrium subunit FimA type-5): located in, ISS
- fimE (Major fimbrium tip subunit FimE): located in, ISS
- mfa1 (Minor fimbrium subunit Mfa1): located in, EXP PMID:8208139
- fimD (Major fimbrium tip subunit FimD): located in, ISS
- fimC (Major fimbrium subunit FimC): located in, ISS

extracellular region (cellular component, GO:0005576)
- kgp (Lys-gingipain 381): located in, EXP PMID:8999833; located in, ISS; located in, IDA PMID:9245829
- rgpA (Gingipain R1): located in, IDA PMID:1527017; located in, EXP PMID:7864651

outer membrane (cellular component, GO:0019867)
- mfa1: located in, ISS

pilus (cellular component, GO:0009289)
- fimA: located in, ISS; located in, EXP PMID:23809984; located in, EXP PMID:1987052
- mfa1: located in, EXP PMID:26001707; located in, ISS
- fimE: located in, ISS
- fimD: located in, ISS
- fimC: located in, ISS

pilus shaft (cellular component, GO:0009418)
- mfa1: located in, ISS

calcium ion binding (molecular function, GO:0005509)
- kgp: enables, ISS; enables, IDA PMID:21812842
- rgpA: enables, IDA PMID:1527017

calcium-dependent cysteine-type endopeptidase activity (molecular function, GO:0004198)
- rgpA: enables, IDA PMID:1527017

cysteine-type endopeptidase activity (molecular function, GO:0004197)
- kgp: enables, ISS; enables, IDA PMID:9245829

host cell extracellular matrix binding (molecular function, GO:0046810)
- fimE: enables, ISS
- fimD: enables, ISS
- fimC: enables, ISS

cell-cell adhesion (biological process, GO:0098609)
- mfa1: involved in, ISS
- fimE: involved in, ISS
- fimD: involved in, ISS
- fimC: involved in, ISS

hemolysis in another organism (biological process, GO:0044179)
- kgp: involved in, ISS; involved in, IMP PMID:21812842

proteolysis (biological process, GO:0006508)
- kgp: involved in, ISS; involved in, IDA PMID:9245829
- rgpA: involved in, IDA PMID:1527017
